GOBP_POSITIVE_REGULATION_OF_MAP_KINASE_ACTIVITY
Homo sapiens, MSigDB 2026.2.Hs, GO biological process

positive regulation of MAP kinase activity

Exact source: GO:0043406

Members (28):
TENM1, PIK3R5, ELANE, PIK3R6, CRIPTO, ERBB2, TRAF2, TAOK3, S100A12, PIK3CG, FGF18, PDGFRB, EZH2, TPD52L1, FLT1, FGF2, FGF1, NEK10, FGFR1, PDCD10, MST1R, SASH1, MAP3K4, TLR6, RASGRP1,
MAP3K7, PDGFB, FLT3
